# NAC074 (AT4G28530)

Organism: Arabidopsis thaliana
Source: AGRIS AtRegNet

Unconfirmed direct targets, activated, PMID 25265867 (1):
VND7
